Organism: Homo sapiens
Source: GenCC gene-disease validity submissions

Genes (1):
- ABCD1 (ATP binding cassette subfamily D member 1): definitive (x-linked, Laboratory for Molecular Medicine); supportive (x-linked, Orphanet) PMID:20301491

Disease: X-linked cerebral adrenoleukodystrophy
Identifier: MONDO:0010247
